HIPPOCAMPAL VOLUME
Homo sapiens, Enrichr library GWAS Catalog 2025

Set type: genes mapped to variants associated with a trait
Resource: https://www.ebi.ac.uk/gwas

Genes (49):
ACOT4, ADAMTS3, APOC1, APOC2, APOC4, APOE, ART3, ASTN2, AVPR1A, BCAM, CDH13, CLIC6, CLPTM1, CXCL10, CXCL11, CXCL9, DPP4, DYNC1I2, FYB2, HMGB1, HOXC6, HRK, KCNE1, MCTP2, MED13L,
MPP7, MSRB3, NAAA, NECTIN2, NR3C2, NUP54, PARD3B, PPEF2, PTPRM, RAB3C, RAPGEF4, RELB, RYR2, RYR3, SCARB2, SDAD1, SPEF1, STXBP6, TAFA2, TMTC1, TOMM40, UMAD1, WIF1, XYLB
